Organism: Homo sapiens
Source: ChEA3 tissue library, osteoblast
Content: genes co-expressed with the factor in samples of this tissue

Co-expressed genes (300):
TIMM9P2 TBC1D12 SAXO6 BACH1 CEP192 GNRHR TTN ULK4 MACF1 ANKRD10 RASGEF1B DST AC067945.3 MARCKSL1P1 AC124312.1 ME3 SMG1P5 TEX35 RP4-777O23.3 SAMTOR RPS24P16 GPR52 LRBA DMXL1 PCNX4
CSPG4P11 AP004289.2 TTC34 ALOX12 UBR4 SNX13 RP11-525G12.1 RP11-403I13.4 RP11-241J12.3 REV1 TIMM9P1 MAGEB10 CPLANE1 RNF138P1 EXOC4 BLTP1 RP11-160A9.3 RP11-793H13.12 RP11-263C24.3 SLC4A7 NDUFA3P2 ZNF75A PRSS8 CH17-64J14.4 HYDIN2
RP11-20L24.1 ZNF468 ERCC6L2 ANKRD36 CATSPERT CAND1 AC024067.1 TCP11L2 MTCO1P19 TIGD1 RP11-274B21.1 MIB1 AC092881.1 RP11-428G5.7 ACAP2 ZNF776 KB-1205A7.1 BRWD1 SOD2P1 ZNF417 RP11-351O1.4 ZNF772 HSPD1P11 HMBOX1 OR7E2P
SPG11 RP11-292B8.2 AIMP1P1 RP11-673D15.8 CFL1P1 LINGO3 RP11-578F21.1 POU2F1 TECRL MED13 RPS20P15 RP11-342L8.2 RP11-532F6.2 RP1-261D10.1 RP11-17G11.1 RP11-307N16.6 ZSCAN31 EID3 RP11-631M6.3 FAM204CP GPR18 BMP5 GS1-115G20.2 DENND1B BMS1P2
SMG1P1 ANKHD1 RP11-123C21.3 RP11-541M12.3 ANKAR TAS2R8 RP4-728D4.3 RP11-505P4.5 IGKV1-5 IGHV2-5 RPL26P9 TANGO6 SMG1 BIRC6 UTY COX6CP15 WDR11 RP1-66H9.1 IGHV4-34 PRH2 OR2A2 RNF169 IPO8P1 RP3-453I5.2 AC074375.1
ALPK2 LIFR TGFBRAP1 RP11-1195F20.7 PCNAP1 OR52D1 ZSCAN23 VPS26BP1 GSTA10P TRAJ5 RP11-578O24.2 ZNF254 RP11-354B3.1 IARS1 PARP8 DUSP12P1 RP11-767L7.1 NUP133 DYNC2H1 RP5-879K22.1 ZNF836 CTC-422A18.2 RP11-108A14.2 GPR22 CENPC
CMTM4 CIMAP1A HIPK3 OR7E159P ZNF805 VPS13A SHPRH IFT70B RP13-461N9.2 ZBTB37 ARHGAP12 FBXO38 DAOA RP11-801G16.2 PHB1P6 KLHL11 UBE2L2 ATP6V1A RP3-520B18.1 UBR5 RP11-483M24.2 SACK1E RP11-420K10.1 H2AC20 CCDC7
KYAT3 ANKRD36C RP11-797J4.1 RP11-477L16.2 RP11-666A8.11 RP11-506H20.2 VPS13D VPS50 RAB11FIP1P1 OFD1P7Y NOTCH2 BTBD8 CEP162 DPY19L1P2 CEP295 RP11-582E3.4 ZNF624 H4C2 PCNX2 ZBTB32 DNAJC19P8 RUFY3 WASHC4 BMS1P22 PCM1
MINDY4 GCSAML OR52B1P DYRK1A AP000654.5 UBR2 TBCAP2 ZMYM2 RPL17P17 FTH1P24 OR10AA1P EFCAB13 RP11-317B17.4 KCNH1 ATM PMS1 ILF2P1 PEX1 TOGARAM1 PHTF1 SPTAN1 RGS22 ZNF514 FBXW7 RP11-39E3.4
VPS13C DISC1 KIAA0825 RP11-174F8.1 NEK10 IGHA1 H4C16 UBE2Q2P16 TAS2R46 AL355480.3 GGNBP1 GS1-124K5.10 DNAJC13 LARP4P ZNF863P C17orf78 ZNF484 RTL1 MTMR3 TAS2R9 PRR13P1 FBXO25 SRRM1P2 ZNF439 TRPM7
AC011330.5 MKRN5P GAPVD1 ANKRD18EP WDFY3 CCDC171 RP11-157K17.5 RP11-1070B7.3 SNRPGP9 HECA LGR6 DMGDH H2AC15 CFL1P3 ANKRD36B ZNF717 FRS2 RP11-792A8.3 C1orf146 TATDN1P1 PARGP1 RP11-631M6.2 ZNF451 CTD-2146O16.1 KLHL24
FBXL17 UBE4A THADA WFDC11 SEPSECS AC007327.6 ZBED6 STRN3 RPL36AP48 JMY ZNF460 USP34 CREBRF KRT18P31 OR10A2 H4C5 RP11-712B9.6 COPG2 PHB1P2 BTBD9 H4C6 FBXL5 HLA-DPB2 SMIM5 RIMKLBP2

Transcription factor: ZSCAN4 (zinc finger and SCAN domain containing 4)
